Gene list: centriole biogenesis variant WBPhenotype:0001876
Species: Caenorhabditis elegans
Database: WormEnrichr library RNAi Phenotypes WormBase 2018
Set type: genes associated with a phenotype

Genes (12):
tba-4, tba-2, paa-1, spd-2, sas-5, C47B2.2, tba-1, sur-6, mec-12, rpt-4, sas-4, let-92
